microRNA set: heme oxidation (GO:0006788)
Species: Mus musculus
Database: miEAA, GO Annotations indirect mature

microRNAs (1):
mmu-miR-24-3p
